Organism: Rattus norvegicus
Source: miEAA, GO Annotations indirect mature

microRNAs (7):
rno-miR-1-3p, rno-miR-145-5p, rno-miR-193b-3p, rno-miR-200a-3p, rno-miR-221-3p, rno-miR-222-3p, rno-miR-350

microRNA set: response to cadmium ion (GO:0046686)
